Organism: Homo sapiens
Source: DisGeNET, all sources
Class: Disease or Syndrome

Score 0.3 or more (11):
PTPN11 BRAF EPHA2 HRAS KRAS NRAS MAP2K1 MAP2K2 RAF1 SOS1 SHOC2

Disease: Turner Syndrome, Male
UMLS: C0041409
